# pandacostat

Organism: Homo sapiens
Source: Probes & Drugs

Targets (9):
- HDAC7 (histone deacetylase 7): biochemical pActivity 5.96
- HDAC5 (histone deacetylase 5): biochemical pActivity 6.75
- HDAC2 (histone deacetylase 2): biochemical pActivity 7.16
- HDAC8 (histone deacetylase 8): biochemical pActivity 7.3
- HDAC4 (histone deacetylase 4): biochemical pActivity 6.02
- HDAC1 (histone deacetylase 1): biochemical pActivity 6.92
- HDAC9 (histone deacetylase 9): biochemical pActivity 5.85
- HDAC3 (histone deacetylase 3): biochemical pActivity 6.92
- HDAC6 (histone deacetylase 6): biochemical pActivity 7.5
